Life stage: 183 min post first-cleavage Ce
Species: Caenorhabditis elegans
Database: WormBase development annotations
Description: The time period encompassing the 183rd minute post first cleavage at 20 Centigrade with respect to Sulston's lineage tree.
Identifier: WBls:0000294
Parent terms: is a occurrent; is a C. elegans life stage occurring during gastrulation; part of gastrulating embryo Ce

Genes expressed at this stage: WBPaper00040986 (106):
alr-1 aptf-4 attf-2 attf-4 B0310.2 C25D7.10 C50F7.5 cdc-5L ceh-16 ceh-21 ceh-27 ceh-36 ceh-41 ceh-43 ceh-6 cep-1 cnd-1 cwn-1 dhhc-10 die-1 dpl-1 dpy-31 dsl-1 eef-1A.1 egl-27
egl-5 elt-1 elt-2 elt-6 end-1 eor-1 F16B12.6 F21D5.9 fkh-4 gadr-1 glp-1 his-72 hlh-1 hlh-16 hlh-26 hlh-3 hmg-1.2 hmg-11 hnd-1 hsp-3 irx-1 isw-1 lin-1 lin-11 lin-13
lin-26 lin-32 lin-39 lir-2 lsy-27 mab-5 madf-10 mel-28 mep-1 mir-57 mml-1 moe-3 myrf-2 nfyb-1 nhr-171 nhr-2 nhr-23 nhr-25 nhr-49 nhr-57 nhr-68 nhr-69 nhr-79 nob-1 pal-1
pax-3 pbrm-1 pes-1 pgp-2 pgp-3 pha-4 pros-1 R144.3 rbm-26 ref-1 ref-2 saeg-2 sdc-2 sdz-28 sdz-38 sea-1 skr-8 sma-9 sup-37 swsn-7 T22C8.3 tbx-11 tbx-38 tbx-8 tbx-9
tlp-1 tps-2 unc-130 vab-7 zip-9 ZK185.1
